Relations of Homo sapiens UGT1A1 in MSigDB transcription factor motif sets, through Pathway Commons

UGT1A1 has its expression controlled by HNF1A [PMID 23401472]; NF1.